Organism: Mus musculus
Source: miEAA, GO Annotations indirect mature

microRNAs (119):
- mmu-miR-335-5p
- mmu-miR-883a-5p
- mmu-miR-568
- mmu-miR-362-3p
- mmu-miR-466n-3p
- mmu-miR-1971
- mmu-miR-466e-5p
- mmu-miR-467f
- mmu-miR-21a-5p
- mmu-miR-148a-3p
- mmu-miR-466h-5p
- mmu-miR-804
- mmu-miR-1967
- mmu-miR-466n-5p
- mmu-miR-150-5p
- mmu-miR-362-5p
- mmu-miR-466j
- mmu-miR-1195
- mmu-miR-449a-5p
- mmu-miR-1b-5p
- mmu-miR-1192
- mmu-miR-34c-5p
- mmu-miR-132-3p
- mmu-miR-297b-3p
- mmu-miR-466e-3p
- mmu-miR-298-5p
- mmu-miR-1187
- mmu-miR-3082-5p
- mmu-miR-34a-5p
- mmu-miR-15a-5p
- mmu-miR-329-3p
- mmu-miR-466f-3p
- mmu-miR-5127
- mmu-miR-706
- mmu-miR-292a-5p
- mmu-miR-3089-5p
- mmu-miR-24-3p
- mmu-miR-5125
- mmu-miR-466m-5p
- mmu-miR-124-3p
- mmu-miR-5120
- mmu-miR-466i-5p
- mmu-miR-1946a
- mmu-miR-466a-5p
- mmu-miR-449b
- mmu-miR-466k
- mmu-miR-301b-3p
- mmu-miR-323-5p
- mmu-miR-3085-3p
- mmu-miR-3102-5p
- mmu-miR-9-5p
- mmu-miR-759
- mmu-miR-184-3p
- mmu-miR-290a-5p
- mmu-miR-1896
- mmu-miR-3065-5p
- mmu-miR-212-3p
- mmu-miR-188-5p
- mmu-miR-466l-5p
- mmu-miR-181a-5p
- mmu-miR-495-3p
- mmu-miR-379-5p
- mmu-miR-1903
- mmu-miR-3097-3p
- mmu-miR-136-5p
- mmu-miR-466b-5p
- mmu-miR-876-5p
- mmu-miR-466a-3p
- mmu-miR-466c-3p
- mmu-miR-466m-3p
- mmu-miR-122-5p
- mmu-miR-1969
- mmu-miR-10b-5p
- mmu-miR-713
- mmu-miR-466p-5p
- mmu-miR-1981-5p
- mmu-miR-669f-3p
- mmu-miR-544-3p
- mmu-miR-511-3p
- mmu-miR-467g
- mmu-miR-376c-3p
- mmu-miR-1193-5p
- mmu-miR-3072-3p
- mmu-miR-339-5p
- mmu-miR-1892
- mmu-miR-3087-3p
- mmu-miR-449c-5p
- mmu-miR-145a-5p
- mmu-miR-466c-5p
- mmu-miR-717
- mmu-miR-466b-3p
- mmu-miR-669m-3p
- mmu-miR-466i-3p
- mmu-miR-1904
- mmu-miR-582-5p
- mmu-miR-1943-5p
- mmu-miR-101c
- mmu-miR-709
- mmu-miR-758-3p
- mmu-miR-741-3p
- mmu-miR-363-5p
- mmu-miR-1199-5p
- mmu-miR-505-5p
- mmu-miR-34b-5p
- mmu-miR-1198-5p
- mmu-miR-466d-3p
- mmu-miR-3110-5p
- mmu-miR-668-3p
- mmu-miR-466o-5p
- mmu-miR-466d-5p
- mmu-miR-10a-5p
- mmu-miR-3064-5p
- mmu-miR-1839-5p
- mmu-miR-466o-3p
- mmu-miR-703
- mmu-miR-546
- mmu-miR-466p-3p
- mmu-miR-669m-5p
- mmu-miR-3470a

microRNA set: multicellular organismal-level iron ion homeostasis (GO:0060586)
